Organism: Homo sapiens
Source: DSigDB
Evidence: ChEMBL activity

Targets (2):
- HIF1A (hypoxia inducible factor 1 subunit alpha): Potency 44668.4 nM
- HSD17B10 (hydroxysteroid 17-beta dehydrogenase 10): Potency 3162.3 nM; Potency 25118.9 nM

Compound: Benzo[b]fluoranthene
